Transcription factor: NR3C1 (nuclear receptor subfamily 3 group C member 1) (part 4 of 10)
Species: Homo sapiens
Database: UniBind robust binding sites
Method: ChIP-seq peaks with a well-placed motif match, within 1000 bases of a transcription start site; from most of the collection's experiments

Genes with a site, most supported first, continued:
APOBEC3B, MRTFA, PHF5A, SMDT1, CYB5R3, ARFGAP3, TSPO, LINC00207, WNT7B, ENSG00000231711, TRMU, PIM3, KLHDC7B, CRBN, BHLHE40, THUMPD3, AC026191.1, BRPF1, RPUSD3, CIDECP1, ENSG00000289763, LOC102723663, ENSG00000236062, HDAC11, HDAC11-AS1,
SH3BP5, TBC1D5, NR1D2, NEK10, LINC01980, RPL21P137, CMTM8, ENSG00000290046, GOLGA4, MYD88, OXSR1, WDR48, SCN11A, XIRP1, EIF1B, ENTPD3-AS1, APEH, IP6K1, MIR5193, RBM6, GNAI2, RASSF1, RASSF1-AS1, ABHD14B, ACTR8,
LOC124909383, SLMAP, SLC25A26, PDZRN3-AS1, RPL23AP49, CADM2, ENSG00000239614, ENSG00000285635, MIR3921, TFG, NFKBIZ, ENSG00000242759, ENSG00000279349, TEX55, SLC15A2, WDR5B, ENSG00000242531, WDR5B-DT, MYLK, LOC124909426, RCC2P4, RNU2-37P, RUVBL1-AS1, RUVBL1, EEFSEC,
ACAD9, H1-10, ENSG00000206417, NPHP3, NPHP3-AS1, NPHP3-ACAD11, DZIP1L, ENSG00000249540, ENSG00000241143, SERP1, ENSG00000244265, AC092944.1, GFM1, ENSG00000260572, PDCD10, SERPINI1, AC007849.1, SEC62, FHL1P1, TNIK, ENSG00000279673, TBL1XR1, FXR1, ALG3, EEF1AKMT4,
EEF1AKMT4-ECE2, MAGEF1, LOC107986163, SENP2, ATP13A3, ENSG00000233058, ZNF141, ENSG00000251535, AC079140.6, PIGG, ZNF721, TMEM175, GAK, FGFRL1, NELFA, ENSG00000249673, TMEM128, ENSG00000289032, STK32B, ABLIM2, ENSG00000290015, GMPSP1, ENSG00000289865, BOD1L1, MIR5091,
AC099550.1, CCDC149, PI4K2B, PCDH7, UGDH-AS1, AC108050.1, SLC30A9, TEC, DCUN1D4, HOPX, REST, TMPRSS11E, UGT2B10, UGT2A3, UGT2A3P7, GRSF1, MOB1B, MOB1B-AS1, ANKRD17-DT, ART3, ENSG00000239793, RPL7AP26, ABRAXAS1, CDS1, C4orf36,
NUDT9, HERC3, RAP1GDS1, ENSG00000214559, SNHG8, SNORA24, ARLN, LINC02502, AFG2A, NUDT6, PLK4, NDUFC1, NAA15, MGST2, PRMT9, FHIP1A, TMEM131L, LOC105377503, ENSG00000287226, TMEM144, KLHL2, CLCN3, AADAT, MIR4276, GPM6A,
CLDN22, IRF2, ENSG00000250523, ENSG00000260774, ENSG00000225138, BRD9, TRIP13, AC122719.3, MRPL36, MARCHF6-DT, AC113370.1, RAI14, EGFLAM-AS1, LIFR, PTGER4, ENSG00000289540, ENSG00000289056, HSPB3, ENSG00000280159, SETD9, ACTBL2, ENSG00000250961, LINC03152, CENPK, LOC101928819,
AK6, RAD17, TAF9, MARVELD2, MIR4804, HMGCR, AC008897.2, ZCCHC9, CKMT2-AS1, AC093281.1, ARRDC3, ENSG00000272021, MIR583, FBXL17, ENSG00000286503, PJA2, FEM1C, ENSG00000250678, TNFAIP8, C5orf63, ENSG00000279446, HINT1, ENSG00000277859, FAM13B, ENSG00000246323,
ENSG00000289267, SPATA24, UBE2D2, PSD2-AS1, PURA, SRA1, CD14, PCDHA12, ENSG00000278915, PCDH1, ABLIM3, DCTN4, AC008641.1, ATOX1, HAVCR2, ENSG00000249738, PTTG1, LOC102546299, ENSG00000289702, STK10, DUSP1, CPEB4, NOP16, HIGD2A, LMAN2,
HNRNPH1, MIR4638, DUSP22, ENSG00000287265, LINC02521, WRNIP1, LOC124906551, RIPK1, ENSG00000272277, TGILR, FARS2-AS2, AL031123.5, HIVEP1, LINC02530, SIRT5, ENSG00000271888, CAP2, TPMT, KDM1B, CARMIL1, LINC02980, H4C1, BTN2A1, ZNF184, H4C12,
ZKSCAN8, LINC01623, HLA-H, TRIM26, DHX16, HCG20, GTF2H4, ENSG00000288473, ENSG00000256851, APOM, BAG6, VARS1, PRRT1, NOTCH4, PSMB8-AS1, BRD2, AL645941.1, MIR219A1, RING1, ENSG00000288751, VPS52, RPS18, PHF1, ZBTB9, ENSG00000274259,
ITPR3, HMGA1, ANKRD18EP, NFYA, AL157371.1, LINC02537, NFKBIE, RPL36P10, RAB23, ENSG00000227706, AL713998.4, FAM135A, FAM135A-AS1, SDHAF4, SMAP1, KCNQ5-AS1, CGAS, SLC17A5, RNU6-1016P, ENSG00000230309, ENSG00000279659, LINC02542, CYB5R4, NDUFAF4, PNISR,
ENSG00000228506, BEND3, RPS24P12, SESN1, CEP57L1, ENSG00000228624, ROS1, ASF1A, PKIB, MTCL3, ENSG00000255330, CCN2, MIR548AJ1, ENSG00000223586, IL20RA, PHACTR2, SASH1, LATS1, LOC645967, IYD, SNX9, EZR-AS1, AL627422.2, SOD2, ENSG00000216624,
ENSG00000226445, WDR27, C6orf120, ENSG00000285733, NUDT1, TTYH3, AC004160.1, TMEM106B, ENSG00000213875, LINC02889, SNX13, ENSG00000279048, CDCA7L, KLHL7, ENSG00000230658, NUP42, ENSG00000289109, CCDC126, LOC100506236, HOXA5, NOD1, ITPRID1, RP9P, STK17A, UBE2D4,
ZMIZ2, PPIA, AC073115.1, ENSG00000242552, ENSG00000285536, AC099681.2, ZNF138, ENSG00000272693, ENSG00000275400, ENSG00000291153, PMS2P4, VPS37D, ENSG00000225969, CLDN4, CCL26, MIR4651, SEMA3C, LOC100420647, TMEM243, ABCB1, CLDN12, ENSG00000273299, CDK6, ASNS, LMTK2,
KPNA7, PPP1R35, PPP1R35-AS1, TSC22D4, ENSG00000289760, ENSG00000225807, SRRT, PRKRIP1, NAPEPLD, BCAP29, AC004839.2, MTND5P8, HRAT17, ENSG00000270997, AC073323.1, WASL, WASL-DT, ENSG00000242588, CALU, FLNC, CNOT4, NUP205, DGKI, ENSG00000289438, LOC124900243,
CASP2, ENSG00000231840, CUL1, EZH2, ZNF282, ZNF783, ENSG00000289470, SMARCD3, AC005486.1, WDR86, GALNT11, LINC00244, DNAJB6, LINC01022, NCAPG2, ARHGEF10, AC023385.1, PRSS51, USP17L7, MICU3, ENSG00000289225, ENSG00000279271, LOC124900256, GFRA2, RHOBTB2-AS1,
AC107373.3, CHRNA2, PBK, LOC100130612, ZNF395, ENSG00000289853, AC010857.1, KAT6A, AC120036.5, UBE2V2, RNA5SP531, LYN, NSMAF, SGK3, MCMDC2, ENSG00000245910, MSC, MSC-AS1, AC111149.1, ZBTB10, ZFAND1, CHMP4C, COX6B1P6, MTDH, AP002982.2,
NIPAL2, AC016877.3, RNF19A, UBR5, ENSG00000253320, SLC25A32, DCAF13, MTBP, MRPL13, TBC1D31, ZNF572, MIR1204, RNVU1-32, MIR1207, ENSG00000243402, CCN4, ENSG00000289741, PTP4A3, PSCA, LY6K, RN7SL592P, SPATA6L, LURAP1L, TTC39B, HAUS6,
CAAP1, ENSG00000223421, APTX, DNAJA1, CHMP5, TRBV25OR9-2, UBAP2, ENSG00000288949, DCAF12, IL11RA, FANCG, OR2AM1P, GRHPR, ENSG00000291061, LOC124906869, ENSG00000233933, RPS20P25, UBQLN1-AS1, NAA35, ENSG00000288903, SPTLC1, FAM120AOS, PTPDC1, PTCH1, AL354861.3,
AL590705.1, ENSG00000254483, SUGT1P4-STRA6LP, FSD1L, RAD23B, RNU6-996P, ECPAS, PTGR1, RNU6-1013P, UGCG, RAB14, AL359636.1, ZBTB6, SCAI, LRSAM1, LCN2, URM1, AL353803.4, NTMT1, FNBP1, NCS1, SETX, GTF3C4, DDX31, ENSG00000204011,
UBAC1, ABCA2, SAPCD2, MAN1B1, MAN1B1-DT, EXD3, PLCXD1, CD99P1, MIR6089, LINC03112, CD99, ENSG00000228459, SHROOM2, TCEANC, REPS2, SMS, GK, PRRG1, ENSG00000250349, ENSG00000289570, MAOA, KDM6A, CDK16, FTSJ1, PRAF2,
HUWE1, TSR2, AL356317.2, PIN4, PABPC5-AS1, CSTF2, GLA, HNRNPH2, ENSG00000288597, SLC25A53, COL4A6, COL4A5, AMMECR1, TRPC5, RTL4, DOCK11, NKRF, ENSG00000289864, RHOXF1P1, AIFM1, AL139234.1, ENOX2, ENSG00000228450, MAP7D3, VGLL1,
EOLA2, EOLA2-DT, MTM1, MIR3202-1, MIR3202-2, CMC4, ISG15, AL162741.1, SCNN1D, ACAP3, SSU72, SSU72-AS1, TTC34, LRRC47, NPHP4, ESPN, ZBTB48, LNCTAM34A, MIR34AHG, SPSB1, AL928921.1, AL139424.3, MAD2L2, MIR4632, ENSG00000224459,
NBPF1, ENSG00000186301, RNU1-2, ENSG00000280222, SLC66A1, AKR7A2, ENSG00000226396, LOC124903871, HP1BP3, E2F2, GALE, HMGCL, GRHL3, ENSG00000232298, PDIK1L, SESN2, TRNAU1AP, ENSG00000229388, SRSF4, LAPTM5, ENSG00000284543, COL16A1, KHDRBS1, KPNA6, NHSL3,
S100PBP, YARS1, ENSG00000278997, TMEM35B, ENSG00000284773, CLSPN, TRAPPC3, GNL2, AL513220.1, UTP11, PABPC4, EXO5, ENSG00000238287, RNA5SP45, ZMYND12, PPCS, YBX1, ENSG00000285728, CDC20, CDC20-DT, MED8, SZT2, PTPRF, RNF220, CCDC17,
PIK3R3, FAAH, ENSG00000225762, FOXD2, FAF1, ORC1, PRPF38A, MAGOH, MAGOH-DT, YIPF1, ACOT11, DHCR24, AC096536.2, MIR4422HG, PRKAA2, OMA1, HSD52, ENSG00000238242, MIER1, SLC35D1, RNU6-387P, SERBP1, ZZZ3, TTLL7, SPATA1,
GNG5, RN7SL653P, TGFBR3, ENSG00000289544, DR1, ENSG00000223745, RPL21P26, CNN3, ENSG00000228504, DPYD, PLPPR4, AGL, ENSG00000288826, SLC30A7, VAV3, EEIG2, GNAI3, ENSG00000290117, AMPD2, ENSG00000228420, ENSG00000234020, TMIGD3, PHTF1, SLC22A15, CD58,
AL592494.1, ENSG00000233586, AC246785.3, RNVU1-2A, AC245014.1, ITGA10, RNVU1-6, ENSG00000233396, AC239799.2, PRKAB2, AC242426.2, CCT8P1, H2AC21, VPS45, ENSG00000285184, RNU2-17P, TARS2, RPS27AP6, C2CD4D, S100A11, MIR8083, LOC101928059, JTB, JTB-DT, ARHGEF2-AS1,
LOC105371729, ENSG00000289593, HDGF, RPS10P8, ACKR1, SNHG28, LOC124904434, DCAF8-DT, DUSP12, RGS5-AS1, AL356441.1, ALDH9A1, ENSG00000224358, FMO9P, AL031726.2, SCYL3, PRRC2C, VAMP4, RC3H1, RC3H1-DT, RABGAP1L-DT, RABGAP1L-AS1, RALGPS2, ENSG00000273062, FAM20B,
FAM163A, GLUL, RGS16, NCF2, RGL1, ARPC5, TSEN15, EDEM3, IVNS1ABP, HMCN1, ZBTB41, ENSG00000290127, ENSG00000286600, NAV1, SHISA4, ELF3, ENSG00000234678, AL691482.3, UBE2T, SNRPE, RBBP5, RPL17P8, AC244034.2, DYRK3, DYRK3-AS1,
FCMR, CD46, AC092810.3, HSD11B1, IRF6, ENSG00000289700, LINC02608, PPP2R5A, ANGEL2, CENPF, TGFB2, ENSG00000232480, RAB3GAP2, DNAH14, ENSG00000224834, ENSG00000224566, RNF187, ENSG00000279306, RNA5S17, LINC01682, TTC13, ARV1, EGLN1, DISC1, KCNK1,
ENSG00000289305, RBM34, ENSG00000289114, GPR137B, LGALS8-AS1, AL590490.1, FH, ENSG00000226750, ZBTB18, RNU6-947P, DRC8, KIF26B, DIP2C-AS2, DIP2C-AS1, GTPBP4, AL359878.1, ENSG00000289882, AC022535.1, TASOR2, FBH1, ENSG00000232807, PFKFB3-AS1, LINC02649, LINC02642, CELF2,
LOC105376412, CDC123, PHYH, BEND7, PRPF18, NSUN6, DNAJC1, COMMD3, COMMD3-BMI1, ENSG00000277563, ENSG00000288874, ENSG00000289874, MAP3K8, DDX10P1, ENSG00000289412, ENSG00000233825, AL353600.1, RNU6-1167P, PCAT5, ERCC6, TFAM, RTKN2, ADO, NRBF2, JMJD1C-AS1,
DNAJC12, CCAR1, DDX21, TACR2, ECD, FAM149B1, ENSG00000227540, SYNPO2L, VCL, LINC00856, PPIF, GHITM, RGR, LDB3, MINPP1, ENSG00000286445, LIPA, IFIT2, AL365434.1, AL358613.2, PLCE1-AS2, CC2D2B, PIK3AP1, LOC112268065, ARHGAP19,
ARHGAP19-SLIT1, FRAT2, ENSG00000225850, AVPI1, NDUFB8, ENSG00000255339, ENSG00000288844, NFKB2, LINC01435, MXI1, NHLRC2, DCLRE1A, RN7SL384P, SLC18A2-AS1, EIF3A, ENSG00000289126, PRDX3, BUB3, ENSG00000288757, AL731577.2, ENSG00000289280, BCCIP, UROS, AL589787.2, INSYN2A,
MGMT, C10orf143, BNIP3, JAKMIP3, DEAF1, TOLLIP, TOLLIP-DT, MOB2, COX6CP18, SLC67A1, NAP1L4, STIM1-AS1, AC090587.2, OR51T1, FHIP1B, CNGA4, CCKBR, LOC101928008, RNU6ATAC33P, IRAG1, CTR9, GALNT18, TEAD1, AC013549.3, SERGEF,
HPS5, TSG101, ENSG00000289499, UEVLD, PRMT3, FANCF, DNAJC24, DCDC1, COMMD9, ENSG00000279004, HSD17B12, ENSG00000246250, RPL7AP79, TP53I11, ATG13, F2, CKAP5, LRP4-AS1, LINC02735, FAM111B, ENSG00000289635, DTX4, ZP1, TMEM109, TMEM109-DT,
TKFC, DDB1, EEF1G, ENSG00000289562, ZBTB3, ENSG00000270269, SF1, ENSG00000269038, POLA2, ENSG00000285816, AP000944.6, ENSG00000289883, TALAM1, SCYL1, EHBP1L1, ENSG00000289339, CFL1, YIF1A, RIN1, PELI3, NDUFV1, NDUFV1-DT, IGHMBP2, MRPL21, AP003071.1,
ENSG00000260877, STARD10, ARHGEF17-AS1, C2CD3, PPME1, LIPT2, LIPT2-AS1, SPCS2, XRRA1, SERPINH1, ENSG00000255280, HIKESHI, RAB38, FAT3, PANX1, AP000943.1, ENSG00000255666, CEP57, CCDC82, MMP1, MIR4693, CASP4LP, ENSG00000289383, AASDHPPT, KBTBD3,
C11orf65, MIR4491, LAYN, C11orf52, ZBTB16, PAFAH1B2, TAGLN, ENSG00000289124, ARHGEF12, LINC02873, THYN1, ENSG00000271500, ENSG00000256030, AC005906.3, ENSG00000256913, USP5, LPCAT3, SLC2A3, TMEM52B, STYK1, BORCS5, LOH12CR2, GPRC5D-AS1, RNU6-251P, DERA,
ENSG00000255892, ENSG00000257062, ENSG00000290524, RECQL, GOLT1B, SPX, LINC02909, RASSF8-AS1, AC022509.4, FAR2, ERGIC2, ETFBKMT, ENSG00000256372, ENSG00000257680, ARID2, AC009464.1, DDX23, WNT1, PRKAG1, SPATS2, ACVR1B, KRT4, MYG1, MYG1-AS1, ATF7,
ATF7-NPFF, HOXC5, MIR3198-2, HNRNPA1, OR10P1, AC025162.2, ERBB3, ANKRD52, STAT6, R3HDM2, LOC124902947, TSFM, ATP23, USP15, MIR6125, LEMD3, LOC124902953, LLPH, LLPH-DT, TMBIM4, ENSG00000228144, CAND1, ENSG00000256678, ENSG00000289595, MDM2,
LINC02882, ATXN7L3B, METTL25, CCDC59, ENSG00000257725, AC084365.1, LINC02412, ENSG00000257512, SOCS2, SOCS2-AS1, SLC9A7P1, LOC101928937, ARL1, GNPTAB, PMCH, ENSG00000281344, TDG, ENSG00000288744, NFYB, IFT81, PHETA1, LINC02356, TMEM116, TRAFD1, RN7SKP216,
ENSG00000255830, MED13L, RFC5, WSB2, C12orf43, P2RX7, SETD1B, LINC01089, BCL7A, DIABLO, AC026333.3, VPS37B, MPHOSPH9, MTRFR, GTF2H3, EIF2B1, AACS, AC138466.3, AC138466.1, LINC02361, RNU4ATAC12P, AL355001.1, AL355001.2, CDK8, RNY1P1,
MTIF3, ENSG00000289827, ENSG00000225039, STARD13, AL627232.1, ALG5, UFM1, LINC00571, ENSG00000229473, ENSG00000237585, AL138963.1, LINC01198, RNY3P2, SPRYD7, RNASEH2B, NEK3, ENSG00000237092, BORA, MZT1, DIS3, PIBF1, ENSG00000284809, KCTD12, SCEL, MIR17HG,
ENSG00000289204, ENSG00000289878, PCCA, ENSG00000274605, GGACT, BIVM, AL161431.1, AL163541.1, COL4A2, COL4A1, CARS2, ARHGEF7-AS2, LAMP1, PIP4P1, ANG, NDRG2, TRAV21, TRD-AS1, TRDJ2, TRDV3, RBM23, ENSG00000237054, PRMT5, PRMT5-DT, AL132855.1,
DCAF11, NFATC4, LINC02293, AL135878.1, AL352984.1, AL161851.2, SPTSSA, SRP54, MIPOL1, LINC00517, GEMIN2, RPS29, NEMF, RN7SL3, ENSG00000243038, SOS2, L2HGDH, SAV1, ENSG00000289866, ATG14, AL139021.1, MNAT1, TRMT5, SLC38A6, HIF1A,
ENSG00000258777, RHOJ, MIR5694, ARG2, ZFYVE26, SUSD6, SRSF5, AC004817.5, SIPA1L1, ENSG00000258813, AC005280.2, ENSG00000285006, ACOT6, LTBP2, ENSG00000259687, ANGEL1, ENSG00000288762, SNW1, SLIRP-OT1, TSHR, RPL17P3, ZC3H14, CALM1, GPR68, AL135818.1,
CCDC88C, CCDC88C-DT, LINC02833, SYNE3-AS1, CYP46A1, MIR487A, ENSG00000259161, ENSG00000270705, AL161669.3, ZFYVE21, XRCC3, VESTAR, IGHV3-29, IGHV3-32, IGHVIII-38-1, ENSG00000258628, NIPA2, SLC12A6, LINC01852, RASGRP1, ENSG00000175779, FSIP1, LOC105370941, BMF, ENSG00000259405,
LOC105370791, JMJD7-PLA2G4B, JMJD7, AC020659.2, SNAP23, CCNDBP1, AC068724.1, LOC124903478, ENSG00000262560, BLOC1S6, ENSG00000260170, RPL32P30, AP4E1, MYO5C, ARPP19, ONECUT1, PIGB, PIGBOS1, PRTG, ENSG00000289948, CIAO2A, SNORA24B, MAP2K1, C15orf61, ENSG00000260007,
ENSG00000259265, AC027237.4, LRRC49, PKM, ENSG00000259259, NEO1, RPP25, MAN2C1, ENSG00000260274, AC105137.2, AC105020.1, FBXO22, NRG4, IDH3A, ENSG00000259562, RASGRF1, ENSG00000288592, RNU6-380P, IL16, CPEB1, ENSG00000260608, SH3GL3, AKAP13, AC021739.2, MIR548AP,
MRPS11, MRPL46, DET1, ENSG00000173867, FANCI, MIR9-3HG, ENSG00000288991, ENSG00000257060, LINC00924, AC026523.1, ENSG00000287321, ENSG00000251209, TTC23, LRRC28, ALDH1A3, AC019254.2, OR4F6, RAB40C, STUB1, STUB1-DT, ANTKMT, LMF1, SSTR5, SSTR5-AS1, UBE2I,
AC120498.9, CLCN7, NDUFB10, TEDC2-AS1, HCFC1R1, THOC6, ZNF213, ZNF213-AS1, TRAP1, PAM16, AC023830.2, DNAAF8, ANKS3, ZNF500, ENSG00000140650, TMEM186, HAPSTR1, SOCS1, SNX29, AC010333.3, AC136443.3, MIR3179-1, NDE1, LDAF1, ZP2,
CRYM, AC005632.3, RRN3P1, COG7, LOC124903667, CCNYL7, GGA2, UBFD1, EARS2, NSMCE1, KATNIP, GTF3C1, RNY1P10, MAZ, ZNF48, ZNF771, SEPHS2, ENSG00000260678, ENSG00000261680, BCL7C, VKORC1, ENSG00000255439, DNAJA2, DNAJA2-DT, SIAH1,
LOC105371240, AC007608.2, ENSG00000278909, LOC102723323, MPHOSPH10P1, ENSG00000261804, RBL2, AC092140.1, BBS2, CFAP69P1, GINS3, AC009118.2, CMTM4, NAE1, B3GNT9, PLEKHG4, AC027682.6, SNTB2, ENSG00000260914, NOB1, COG4, SF3B3, TLE7, PHLPP2, AC009097.4,
AP1G1, WDR59, ZNRF1, ADAT1, CNTNAP4, WWOX, AC027279.1, LINC01228, GCSH, ENSG00000260643, ENSG00000284512, PKD1L2, ENSG00000289733, HSD17B2, ZCCHC14, ENSG00000260443, ZC3H18, ENSG00000289151, SNAI3, ACSF3, SPIRE2, DBNDD1, TIMM22, MYO1C, INPP5K,
PITPNA, WDR81, MIR22HG, SGSM2, CTNS, SHPK, ENSG00000262304, ANKFY1, ARRB2, PLD2, SPAG7, AC004771.4, C1QBP, ELP5, CTDNEP1, CHRNB1, EIF4A1, ENSG00000264772, SNORA48, NDEL1, AC005695.3, MYH2, AC002347.1, TTC19, ZSWIM7,
MED9, TOM1L2, SHMT1, LOC102724624, ENSG00000266009, TMEM11, TMEM11-DT, RPL34P31, PYY2, POLDIP2, VMA12, ENSG00000258924, SUPT6H, SDF2, TLCD1, NSRP1, AC104984.2, hsa-mir-423, MIR423, MIR3184, AC005562.1, ENSG00000248121, ENSG00000290395, LRRC37B, LNCMB1,
ZNF207, MIR632, AC015849.2, SYNRG, AC243585.2, SOCS7, PLXDC1, THRA, CASC3, LOC105371773, SMARCE1, AC073508.3, KRT13, JUP, RAB5C, ENSG00000267261, ENSG00000267658, NAGLU, ENSG00000266929, HSD17B1P1, LOC124900400, TMEM106A, LOC124904141, TMEM101, ATXN7L3,
ATXN7L3-AS1, ENSG00000233483, GOSR2, ENSG00000261886, ENSG00000262633, SCRN2, CDK5RAP3, CBX1, SNF8, ENSG00000289021, ITGA3, PICART1, H1-9P, TOB1, TOB1-AS1, AC005920.1, AC005920.3, NME2, COX11, STXBP4, OR4D1, DHX40, AC080038.2, MAP3K3, SNORD104,
SNHG25, SNORA50C, ENSG00000281311, RGS9, APOH, ENSG00000264630, AMZ2, LINC01497, LINC00469, TTYH2, MGC16275, GPRC5C, SLC16A5, NT5C, ENSG00000279035, TMEM94, ERLN, ACOX1, TEN1, TEN1-CDK3, SRP68, EXOC7, CYGB, LOC105274304, JMJD6,
METTL23, TNRC6C, RNU6-638P, USP36, CBX2, SGSH, NPTX1, AC127496.4, AC115099.1, ASPSCR1, LRRC45, CENPX, SECTM1, LOC105371956, NDC80, METTL4, ENSG00000265907, TOMM20P3, AP000864.1, AP005432.1, ENSG00000280302, ENSG00000289550, AP005482.2, ENSG00000267032, LDLRAD4-AS3,
MC2R, ROCK1, SNRPD1, OSBPL1A, PCAT18, CDH2, DSC2, AC009831.1, LINC01902, ENSG00000267101, ARK2N, ARK2C, IER3IP1, ENSG00000267228, LOC105372107, ENSG00000266905, ENSG00000202093, MEX3C, MBD2, POLI, ENSG00000277324, AC027097.2, MIR122HG, AC068112.1, AC090337.1,
AC090337.2, ENSG00000279221, ENSG00000287295, MBP, MED16, RNU6-9, ARID3A, AC004528.2, ENSG00000279753, RPS15, DOT1L, SF3A2, SLC39A3, ENSG00000267001, ZNF57, NCLN, ENSG00000279599, PIP5K1C, APBA3, MRPL54, SIRT6, CHAF1A, UBXN6, AC011498.1, TICAM1,
DUS3L, CAPS, AC104532.2, MLLT1, GTF2F1, GPR108, MIR6791, SH2D3A, LRRC8E, HNRNPM, ENSG00000279827, ADAMTS10, ZNF699, UBL5, KEAP1, KRI1, TNPO2, SYCE2, AC011446.3, GIPC1, CLEC4OP, ENSG00000288618, CYP4F11, ENSG00000289330, MPV17L2,
PGPEP1, TSSK6, ZNF430, ENSG00000269837, ZNF254, ENSG00000289378, ZNF302, GRAMD1A, ENSG00000269303, FFAR2, IGFLR1, ENSG00000267786, ZNF146, ZNF529, ZNF529-AS1, ZNF461, ZNF790, ZNF829, ZNF875, ZNF573, ENSG00000267422, C19orf33, KCNK6, GMFG, ZNF546,
AKT2, SERTAD1, AC010271.2, EGLN2, ENSG00000271299, ZNF575, ENSG00000290609, KCNN4, ZNF284, ZNF234, ENSG00000289428, MARK4, PPP1R13L, POLR1G, FBXO46, SIX5, IGFL2, TMEM160, SLC8A2, CARD8, PPFIA3, SLC17A7, PIH1D1, FCGRT, BCL2L12,
IRF3, KLK6, ZNF616, ZNF83, ZNF320, ZNF761, TPM3P9, MYADM, ENSG00000228323, DNAAF3, LOC124904795, AC008735.1, ZSCAN5A-AS1, ZNF583, ZNF805, ZNF772, ENSG00000268163, ENSG00000268266, ZNF419, ENSG00000268107, ZNF776, RPS5, MIR4754, ZNF584, TRIM28,
LINC01875, ENSG00000283766, ENSG00000290112, AC097517.1, ENSG00000243491, HPCAL1, ENSG00000239899, MYCNUT, CYRIA, RDH14, MIR4757, AC010872.2, ENSG00000231655, CAD, GTF3C2, GTF3C2-AS2, ZNF513, FNDC4, AC104695.4, AC106870.1, SLC30A6, SLC30A6-DT, RASGRP3, ENSG00000286415, SULT6B1,
CEBPZOS, AC010883.1, ENSG00000226972, SRBD1, RHOQ-AS1, ENSG00000273269, EPCAM, FBXO11, LOC100506235, ERLEC1, ENSG00000115239, ACYP2, ENSG00000237887, PNPT1, ENSG00000289529, AHSA2P, AC092567.1, LINC02579, RN7SL211P, SLC1A4, LINC01829, SMANTIS, SPR, FBXO41, ALMS1,
ENSG00000285068, LOC102724497, AC008067.1, ATOH8, ST3GAL5, ENSG00000232504, CHMP3-AS1, CD8A, ENSG00000266931, ANAPC1P2, AC092651.3, IGKV1-22, ENSG00000233037, ENSG00000289167, IL33R, ENSG00000277527, LOC124908058, MIR4435-2HG, MERTK, FBLN7, ZC3H6, AC012442.1, SLC20A1, AMANZI, DDX18,
PTPN4, RPL19P4, SMIM39, SMPD4BP, MZT2A, UBXN4, SPOPL, ENSG00000228043, AC079163.1, ORC4, TNFAIP6, ARL6IP6, PRPF40A, GPD2, MIR4785, PSMD14, PSMD14-DT, RNA5SP111, AC009495.2, SP3, WIPF1, LNPK, MIR4437, ENSG00000289389, DNAJC10,
FAM171B, ANKAR, AC010983.1, LINC01825, PGAP1, MOB4, MARS2, C2orf69, LOC101927687, SPATS2L, AOX1, RN7SL670P, ABI2, METTL21A, CRYGC, IDH1-AS1, IKZF2, LINC01614, LOC124907978, ENSG00000287498, MIR6809, TTLL4, ZFAND2B, DNAJB2, STK11IP,
AC009955.2, IRS1, AC010735.2, ENSG00000290086, MFF, MFF-DT, LINC00471, UGT1A7, COPS8, COPS8-DT, AC012076.1, RAMP1, KLHL30, AC016999.1, CAPN10, CAPN10-DT, GPR35, AC005104.1, ING5, DEFB132, FAM110A, ITPA, ENSG00000289494, RNF24, AL133396.2,
RASSF2, FERMT1, PLCB4, ENSG00000230990, BTBD3-AS1, LOC102606466, AL133331.1, ENSG00000220540, RNU6-27P, SNX5, MGME1, ZNF133, DTD1, AL121761.1, CRNKL1, LOC105372564, ACSS1, ENSG00000226239, AL121583.1, BPIFB5P, EDEM2, LOC124904972, DSN1, BLCAP, AL109614.1,
KIAA1755, ENSG00000285144, LOC149684, SNORA71E, DHX35, ENSG00000261431, AL023803.3, PLCG1, PLCG1-AS1, MYBL2, OSER1, OSER1-DT, YWHAB, AL008725.1, ZNF335, ARFGEF2, ENSG00000274760, ENSG00000231878, LINC01271, ZFP64, NKILA, PIEZO1P1, RBBP8NL, LOC105372710, ENSG00000273812,
ENSG00000289634, YTHDF1, BIRC7, PTK6, ZBTB46, UCKL1, HSPA13, AP001439.1, KRTAP23-1, MRAP-AS1, URB1, ENSG00000256073, IFNAR1, ENSG00000289238, SLC5A3, MRPS6, ENSG00000272657, MORC3, AP000692.2, PIGP, AP001407.1, ETS2, AP001043.1, ENSG00000184012, AP001619.1,
ZBTB21, TFF1, ENSG00000237864, AL133493.2, S100B, RPL31P62, CECR2, TUBA8, ENSG00000260924, ENSG00000289481, UFD1, CDC45, P2RX6, VPREB1, AP000355.1, CRYBB2, CRYBB2P1, TPST2, LINC02554, LOC105372980, XBP1, Z93930.2, KREMEN1, NIPSNAP1, MIR3200,
MORC2, TUG1, RNF185, MIR3928, SFI1, YWHAH-AS1, ENSG00000230866, Z95114.4, AL022313.2, EIF3D, CACNG2, ENSG00000234688, SSTR3, PICK1, TOMM22, ENSG00000228274, PDGFB, SYNGR1, RBX1, RANGAP1, DESI1, XRCC6, MCAT, PNPLA5, SAMM50,
NUP50, NUP50-DT, ATXN10, FP325332.1, TRCR1, ALG12, CRELD2, SCO2, ENSG00000144455, BHLHE40-AS1, EDEM1, AC026202.3, AC066585.1, MTMR14, ENSG00000224771, CSTBP1, TIMP4, RNU6-377P, FBLN2, GALNT15, DPH3, OXNAD1, RAB5A, OXSM, AC099535.2,
ENSG00000288926, CMTM7, LINC02033, ENSG00000291315, RPL14, AC006059.4, SNRK, C3orf86P, EXOSC7, ZDHHC3, LZTFL1, AC099782.2, UQCRC2P1, ALS2CL, TREX1, NCKIPSD, IMPDH2, AC137630.3, QRICH1, ENSG00000290315, IFRD2, MAPKAPK3, ENSG00000273356, RAD54L2, POC1A,
BAP1, GLT8D1, SPCS1, RFT1, CCDC66, ARF4, ABHD6, FHIT, CEP15, GXYLT2, PPP4R2, PDZRN3, ENSG00000278934, ENSG00000291222, LINC00506, CHMP2B, MIR4795, ARL6, ST3GAL6, FILIP1L, PCNP, ZBTB11, ZBTB11-AS1, FCF1P3, DUBR,
AC092916.1, ZBED2, SIDT1, NAA50, ENSG00000288896, ADPRH, ENSG00000272967, GSK3B-DT, MTCO1P29, SEC22A, SLC12A8, OSBPL11, AC133681.1, MCM2, MGLL, KBTBD12, GATA2, RPN1, CNBP, LOC105374101, MBD4, IFT122, ENSG00000289118, SRPRB, AC072039.2,
PCCB, AC096992.3, NME9, PLS1, TRPC1, AC072028.1, GYG1, RNU6-720P, GPR171, GPR149, KCNAB1, AC091607.2, ENSG00000227709, RARRES1, LOC100287290, IFT80, SMC4, B3GALNT1, AC112770.1, LOC105374191, LRRC31, PHC3, TMEM212, RNU6-1233P, RNU4-91P,
LINC00578, USP13, LINC02053, KLHL24, YEATS2, RPSAP31, ENSG00000272721, ABCF3, CLCN2, ENSG00000226859, ENSG00000197099, P3H2, P3H2-AS1, ENSG00000225473, ENSG00000289385, LINC00885, DLG1, DLG1-AS1, ATP5ME, MYL5, UVSSA, RNF4, SLC75A1, MRFAP1L2, LINC02482,
TADA2B, CFAP184, ENSG00000245468, FBXL5, MED28, MED28-DT, ENSG00000248515, ADGRA3, AC106052.1, ATP8A1, ENSG00000260519, GUF1, CORIN-AS1, TXK, AC104066.4, RNU6-410P, AASDH, ENSG00000269921, ADGRL3, SULT1B1, ENAM, AC009570.1, RASSF6, CXCL1, EREG,
SHROOM3, RNU6-145P, ENSG00000270244, SEPTIN11, ENSG00000289586, FRAS1, PRDM8, RASGEF1B, AC073840.1, COQ2, GPAT3, PYURF, PIGY, PIGY-DT, PDLIM5, ENSG00000289532, ENSG00000251636, NFKB1, MANBA, CXXC4, PAPSS1, LEF1-AS1, GAR1, GAR1-DT, METTL14,
METTL14-DT, MAD2L1, ENSG00000250938, LINC01091, LINC03140, ENSG00000288785, RAB33B-AS1, MAML3, ENSG00000196951, ELMOD2, NOAZFP, AC097450.1, ENSG00000280219, FHIP1A-DT, ARFIP1, TIGD4, ENSG00000250910, ENSG00000289999, TMEM192, CPE, DDX60L, RPL9P16, CBR4, ENSG00000251445, AC116616.1,
SPCS3, SPCS3-AS1, ENSG00000289149, WWC2, CLDN24, ING2, ING2-DT, AC099343.2, ENSG00000286256, LRP2BP, ANKRD37, UFSP2, CFAP96, PDLIM3, SORBS2, LOC101930028, SLC12A7, CLPTM1L, ENSG00000286388, NDUFS6, ENSG00000280251, LINC02213, FBXL7, LINC02217, ENSG00000253940,
ZFR, PRLR, SPEF2, NADK2, RNU6-1190P, ENSG00000289699, ENSG00000270513, SELENOP, ANXA2R-AS1, NIM1K, PAIP1, GPX8, MAP3K1, LNCBRM, RPS2P23, SLC30A5, KGD4, ZNF366, ARHGEF28, HEXB, RN7SL208P, AGGF1, ENSG00000285000, SCAMP1, SCAMP1-AS1,
HOMER1, TENT2, ENSG00000288741, HAPLN1, POLR3G, MBLAC2, AC123595.1, FAM81B, EPB41L4A-AS3, EPB41L4A, KCNN2, ARL14EPL, ENSG00000289458, SLC12A2, SLC12A2-DT, ISOC1, SLC22A4, LINC02863, LINC01843, SEC24A, CAMLG, TXNDC15, LECT2, SMAD5, ENSG00000275646,
AC106791.2, ENSG00000287067, LOC124900193, ENSG00000228737, ENSG00000231579, ENSG00000249881, CSNK1A1, ENSG00000254333, ENSG00000253852, G3BP1, LOC100652758, MFAP3, FAM114A2, GALNT10, ENSG00000270560, AC008708.1, ENSG00000288615, SH3PXD2B, NEURL1B, CREBRF, KIAA1191, PDLIM7, ZNF354B, HMGB3P22, AC008443.9,
TRIM41, RACK1, GMDS, GMDS-DT, RNA5SP201, RPP40, PPP1R3G, MIR7853, MIR5683, ENSG00000287497, AL158817.1, GCNT2P1, SMIM13, NEDD9, PHACTR1, NHLRC1, LNC-LBCS, H2AC6, H2BC5, ENSG00000289117, H2AC7, ENSG00000282988, H4C5, H2BC8, H2AC8,
LOC101928743, MIR3143, AL021918.5, H2BC15, H2AC15, H3C12, SCAND3, GABBR1, ZDHHC20P1, POLR1H, POLR1HASP, ENSG00000278773, HLA-E, HSPA1B, ENSG00000289829, CFB, FKBPL, LINC03219, ENSG00000289559, B3GALT4, TAPBP, ENSG00000288879, RPL10A, TEAD3, MAPK14,
CMTR1, FOXP4-AS1, TOMM6, USP49, TAF8, TBCC, AL035587.3, ABCC10, VEGFA, AL136131.3, TMEM63B, MRPL14, SLC29A1, SLC35B2, MCM3, ENSG00000231441, BEND6, BCKDHB, TBX18, SLC35A1, MDN1, BACH2, ENSG00000260271, POU3F2, ASCC3,
ENSG00000260000, RPL7AP35, RPL35P3, ENSG00000289020, ENSG00000276620, PDSS2, CDK19, FYN, AL589684.1, ENSG00000288916, NT5DC1, LOC124901385, DSE, SERINC1, ENSG00000279114, LOC124901391, HINT3, ECHDC1, PTPRK, ENSG00000289190, STX7, VNN3P, TARID, COX5BP2, ENSG00000230533,
ENSG00000232618, AIG1, FUCA2, ULBP1, RAET1K, ENSG00000218996, ZBTB2, LINC02840, ENSG00000218757, AL391863.2, AL360169.1, DYNLT1, OSTCP1, LOC124901449, PRR18, LOC107986669, RPS6KA2, LINC01558, ERMARD, DYNLT2, AL078605.1, PSMB1, AC093627.3, PRKAR1B, GET4,
AC073957.2, MICALL2, ENSG00000225981, TMEM184A, MIR4655, MRM2, ENSG00000286192, LFNG, IQCE, SDK1, CYP3A54P, ACTB, RNF216, AIMP2, PMS2, ZNF316, COXFA4, AC007029.1, AC011891.2, AC003986.2, POLR1F, MALSU1, TRA2A, ENSG00000234406, HOTAIRM1,
HOXA2, HOXA6, HOXA11, HOXA11-AS, ENSG00000273961, ENSG00000276496, ENSG00000278334, ENSG00000235669, NT5C3A, NPSR1-AS1, STARD3NL, ENSG00000188185, ENSG00000175741, AC005160.1, OGDH, PURB, AC004854.2, ENSG00000224547, PKD1L1-AS1, HUS1, DDC, ENSG00000213673, ENSG00000280890, ENSG00000223475, CCT6A,
SUMF2, ENSG00000239985, CCT6A3P, CCT6P1, CCT6A2P, GUSB, RABGEF1, AC027644.3, TMEM248, POM121, AC211476.2, LIMK1, LAT2, RFC2, CASTOR2, RCC1L, CCDC146, ENSG00000214439, ENSG00000291121, PTPN12, CACNA2D1, FZD1, HEPACAM2, GNGT1, TAC1,
TECPR1, ARPC1A, ENSG00000284292, LOC105375421, PDAP1, BUD31, ATP5MF, ATP5MF-PTCD1, ZBED8L, PMS2P1, ENSG00000272752, ENSG00000290682, ZCWPW1, MEPCE, AGFG2, MOSPD3, UFSP1, FBXL13, ARMC10, ENSG00000279482, PSMC2, ORC5, ENSG00000270764, LAMB4, NRCAM,
ENSG00000226965, TMEM168, LOC102724434, CAV1, FAM3C, TMEM229A, RBM28, RNU7-27P, METTL2B, CCDC136, TNPO3, TPI1P2, TSPAN33, NRF1, AC078846.1, KLHDC10, MEST, AC058791.1, ENSG00000223436, ENSG00000235967, TMEM140, STMP1, MTPN, PTN, BRAF
